# M16.64 Platelet/Prostaglandin

Organism: Homo sapiens
Source: BloodGen3 blood transcription modules
Method: co-expression across 16 blood transcriptome conditions

Genes (33):
GRB14, ASAP2, PTCRA, PEAR1, OXTR, GUCY1A1, NFIB, CDR2L, TNFSF4, MYLK, WASF3, SMIM3, CEL, H2BC21, TGFB1I1, PNMA1, MYL9, EGF, TAL1, GAS2L1, HS.421532, HS.79881, RGS10, MFAP3L, PRTFDC1, CD151,
MAP1A, HOMER2, SLC8A3, TBXA2R, PLA2G12A, CA2, GCOM1

Module aggregate: A31
